GO term: L-xylulose reductase (NADPH) activity
Species: Drosophila melanogaster
Database: Gene Ontology annotations
Description: Catalysis of the reaction: NADP+ + xylitol = L-xylulose + H+ + NADPH.
Identifier: GO:0050038
Parent terms: is a oxidoreductase activity, acting on the CH-OH group of donors, NAD or NADP as acceptor
Aspect: molecular function
Evidence codes: IBA biological aspect of ancestor; ISS sequence or structural similarity

Genes annotated directly (1):
- CG7322 (uncharacterized protein): enables, ISS; IBA
